# Aortic valve calcification

Organism: Homo sapiens
Source: Enrichr library DisGeNET
Set type: genes associated with a disease
Resource: https://www.disgenet.org

Genes (31):
ACE AKT1 ANXA6 APOE BSG CNP CRP CTSS GATA5 GBA1 HGD HOTAIR HSPD1 IFIH1 LDLR LMNA LPA MGP MMP14 MMP9 MT-CO2 NKX2-5 NOTCH1 NPR1 RBPJ
SLC20A1 SMAD6 SOX9 TNF TNFRSF11B UCMA
